Organism: Homo sapiens
Source: Enrichr library Rummagene transcription factors
Set type: gene sets mined from supplementary tables of open-access papers
Resource: https://rummagene.com/

Genes (14):
- FOS (Fos proto-oncogene, AP-1 transcription factor subunit)
- SREBF2 (sterol regulatory element binding transcription factor 2)
- JUN (Jun proto-oncogene, AP-1 transcription factor subunit)
- MTF2 (metal response element binding transcription factor 2)
- ZNF436 (zinc finger protein 436)
- ATF7 (activating transcription factor 7)
- ZNF451 (zinc finger protein 451)
- NR3C1 (nuclear receptor subfamily 3 group C member 1)
- DLD (dihydrolipoamide dehydrogenase)
- ETS1 (ETS proto-oncogene 1, transcription factor)
- RFX3 (regulatory factor X3)
- DR1 (down-regulator of transcription 1)
- POU2F1 (POU class 2 homeobox 1)
- NFIL3 (nuclear factor, interleukin 3 regulated)

Set: PMC9775567-biomolecules-12-01837.nxml--CREB1 16 CREB1
Study: PMC9775567
